# IPPK

Organism: Homo sapiens
Source: miEAA, miRTarBase mature

microRNAs (41):
- hsa-miR-103a-3p
- hsa-miR-122b-5p
- hsa-miR-125a-5p
- hsa-miR-125b-5p
- hsa-miR-1296-3p
- hsa-miR-1306-5p
- hsa-miR-139-5p
- hsa-miR-140-3p
- hsa-miR-15a-5p
- hsa-miR-15b-5p
- hsa-miR-16-5p
- hsa-miR-195-5p
- hsa-miR-211-3p
- hsa-miR-3065-3p
- hsa-miR-3120-3p
- hsa-miR-3133
- hsa-miR-3153
- hsa-miR-3163
- hsa-miR-3662
- hsa-miR-382-3p
- hsa-miR-424-5p
- hsa-miR-4319
- hsa-miR-4460
- hsa-miR-4668-5p
- hsa-miR-4725-5p
- hsa-miR-4727-3p
- hsa-miR-4773
- hsa-miR-497-5p
- hsa-miR-589-5p
- hsa-miR-590-3p
- hsa-miR-627-5p
- hsa-miR-6733-5p
- hsa-miR-6739-5p
- hsa-miR-6793-3p
- hsa-miR-6838-5p
- hsa-miR-6846-3p
- hsa-miR-6859-3p
- hsa-miR-7855-5p
- hsa-miR-7973
- hsa-miR-9-5p
- hsa-miR-924
